GO term: nuclear pre-replicative complex
Species: Xenopus laevis
Database: Gene Ontology annotations
Description: A protein-DNA complex assembled at eukaryotic DNA replication origins during late mitosis and G1, allowing the origin to become competent, or 'licensed', for replication. The complex normally includes the origin recognition complex (ORC), Cdc6, Cdt1 and the MiniChromosome Maintenance (Mcm2-7) proteins.
Identifier: GO:0005656
Synonyms: eukaryotic pre-replicative complex
Parent terms: is a pre-replicative complex; is a nuclear protein-containing complex; part of nucleoplasm
Aspect: cellular component
Evidence codes: IMP mutant phenotype

Shown not to apply (1):
- topbp1.L (DNA topoisomerase II binding protein 1 L homeolog): part of, IMP PMID:12438414
